Organism: Homo sapiens
Source: Harmonizome dataset GO Biological Process Annotations 2023
Set type: biological process
Association: gene-biological process associations from curated gene annotations
Measurement: association by literature curation

Genes (13):
AICDA APOBEC3A APOBEC3B APOBEC3C APOBEC3D APOBEC3F APOBEC3G APOBEC3H CDADC1 EXOSC3 EXOSC4 EXOSC5 EXOSC6

Gene set: DNA deamination
The removal of an amino group from a nucleotide base in DNA. An example is the deamination of cytosine to produce uracil. (Gene Ontology, GO_0045006)
Link: http://amigo.geneontology.org/amigo/term/GO_0045006
